MBTD1 (Homo sapiens): relations recorded in curated interaction databases

MBTD1 interacts with ACTB (IntAct/BioGRID) [PMID 27153538, 35705031]; ACTL6A (IntAct/BioGRID) [PMID 27153538, 35705031]; BLK (BioGRID) [PMID 33961781]; BRD8 (IntAct/BioGRID) [PMID 27153538, 31753913, 33961781, 35705031]; COPS6 (IntAct/BioGRID) [PMID 21145461]; DMAP1 (IntAct/BioGRID) [PMID 27153538, 33961781, 35705031]; ELF1 (IntAct/BioGRID) [PMID 35140242]; ELF2 (IntAct/BioGRID) [PMID 35140242]; ELF4 (IntAct/BioGRID) [PMID 35140242]; EP400 (IntAct/BioGRID) [PMID 27153538, 29028833, 35705031]; EPC1 (IntAct/BioGRID) [PMID 27153538, 35705031]; EPC2 (IntAct/BioGRID) [PMID 27153538, 33961781, 35705031]; ESR2 (BioGRID) [PMID 29509190]; FOXR1 (IntAct/BioGRID) [PMID 25609649, 26186194, 28514442, 33961781]; FOXR2 (IntAct/BioGRID) [PMID 26186194, 28514442, 33961781]; H2AZ1 (IntAct/BioGRID) [PMID 24463511, 27153538, 33961781]; H2BC1 (IntAct/BioGRID) [PMID 26186194, 28514442, 33961781]; H2BC10 (BioGRID) [PMID 33961781]; H2BC26 (BioGRID) [PMID 33961781]; H2BC3 (BioGRID) [PMID 27153538]; H2BC4 (BioGRID) [PMID 33961781]; H2BC6 (BioGRID) [PMID 33961781]; H2BC7 (BioGRID) [PMID 33961781]; H2BC8 (BioGRID) [PMID 33961781]; H4C1 (IntAct/BioGRID) [PMID 27153538, 30804502].
MBTD1 interacts with H4C11 (IntAct/BioGRID) [PMID 27153538, 30804502]; H4C12 (IntAct/BioGRID) [PMID 27153538, 30804502]; H4C13 (IntAct/BioGRID) [PMID 27153538, 30804502]; H4C14 (IntAct/BioGRID) [PMID 27153538, 30804502]; H4C15 (IntAct/BioGRID) [PMID 27153538, 30804502]; H4C16 (IntAct/BioGRID) [PMID 27153538, 30804502]; H4C2 (IntAct/BioGRID) [PMID 27153538, 30804502]; H4C3 (IntAct/BioGRID) [PMID 27153538, 30804502]; H4C4 (IntAct/BioGRID) [PMID 27153538, 30804502]; H4C5 (IntAct/BioGRID) [PMID 27153538, 30804502]; H4C6 (IntAct/BioGRID) [PMID 27153538, 30804502]; H4C8 (IntAct/BioGRID) [PMID 27153538, 30804502]; H4C9 (IntAct/BioGRID) [PMID 27153538, 30804502]; HNF4A (IntAct/BioGRID) [PMID 35140242]; ING3 (IntAct/BioGRID) [PMID 27153538, 35705031]; ING5 (BioGRID) [PMID 33961781]; JAZF1 (IntAct/BioGRID) [PMID 31281901, 33961781, 35016035]; KAT5 (IntAct/BioGRID) [PMID 26186194, 27153538, 28514442, 33594072, 33961781, 35705031]; KDM5C (BioGRID) [PMID 33961781]; KLF16 (IntAct/BioGRID) [PMID 35140242]; KLF3 (IntAct/BioGRID) [PMID 35140242]; KLF6 (IntAct/BioGRID) [PMID 35140242]; KLF8 (IntAct/BioGRID) [PMID 35140242]; MAX (BioGRID) [PMID 29028833, 33961781]; MEAF6 (IntAct/BioGRID) [PMID 27153538, 28514442, 33961781, 35705031].
MBTD1 interacts with MORF4L1 (IntAct/BioGRID) [PMID 17573780, 26186194, 27153538, 28514442, 33961781, 35705031]; MORF4L2 (IntAct/BioGRID) [PMID 17573780, 27153538, 28514442, 33961781, 35705031]; MRGBP (IntAct/BioGRID) [PMID 17573780, 27153538, 28514442, 33961781, 35705031]; MYC (IntAct/BioGRID) [PMID 30415952, 35140242]; MYCL (IntAct/BioGRID) [PMID 28514442, 33961781]; PLAC1 (IntAct/BioGRID) [PMID 26186194, 28514442, 33961781]; PLEC (IntAct) [PMID 30021884]; POLDIP2 (IntAct/BioGRID) [PMID 24981860]; PSME3 (IntAct/BioGRID) [PMID 26186194, 28514442, 33961781]; RPSA (IntAct) [PMID 27153538]; RUVBL1 (IntAct/BioGRID) [PMID 27153538, 28514442, 33961781, 35705031]; RUVBL2 (IntAct/BioGRID) [PMID 27153538, 28514442, 33961781, 35271311, 35705031]; SF1 (IntAct) [PMID 26420826]; SRSF9 (IntAct/BioGRID) [PMID 24981860]; TRRAP (IntAct/BioGRID) [PMID 27153538, 31281901, 35705031]; TULP3 (IntAct/BioGRID) [PMID 23414517]; VPS72 (IntAct/BioGRID) [PMID 27153538, 35705031]; YEATS4 (IntAct/BioGRID) [PMID 26186194, 26496610, 27153538, 28514442, 33961781, 35705031].
MBTD1 is in a complex with ACTB (IntAct) [PMID 12963728, 14681455, 14966270, 15647280, 27153538]; ACTL6A (IntAct) [PMID 12963728, 14681455, 14966270, 15647280, 27153538]; BRD8 (IntAct) [PMID 12963728, 14681455, 14966270, 15647280, 27153538]; DMAP1 (IntAct) [PMID 12963728, 14681455, 14966270, 15647280, 27153538]; EP400 (IntAct) [PMID 12963728, 14681455, 14966270, 15647280, 27153538]; EPC1 (IntAct) [PMID 12963728, 14681455, 14966270, 15647280, 27153538]; EPC2 (IntAct) [PMID 12963728, 14681455, 14966270, 15647280, 27153538]; ING3 (IntAct) [PMID 12963728, 14681455, 14966270, 15647280, 27153538]; KAT5 (IntAct) [PMID 12963728, 14681455, 14966270, 15647280, 27153538]; MEAF6 (IntAct) [PMID 12963728, 14681455, 14966270, 15647280, 27153538]; MORF4L1 (IntAct) [PMID 12963728, 14681455, 14966270, 15647280, 27153538]; MORF4L2 (IntAct) [PMID 12963728, 14681455, 14966270, 15647280, 27153538]; MRGBP (IntAct) [PMID 12963728, 14681455, 14966270, 15647280, 27153538]; RUVBL1 (IntAct) [PMID 12963728, 14681455, 14966270, 15647280, 27153538]; RUVBL2 (IntAct) [PMID 12963728, 14681455, 14966270, 15647280, 27153538]; TRRAP (IntAct) [PMID 12963728, 14681455, 14966270, 15647280, 27153538]; VPS72 (IntAct) [PMID 12963728, 14681455, 14966270, 15647280, 27153538]; YEATS4 (IntAct) [PMID 12963728, 14681455, 14966270, 15647280, 27153538].